# ID3

Organism: Homo sapiens
Source: miEAA, NPInter mature

microRNAs (92):
hsa-miR-10a-3p, hsa-miR-1206, hsa-miR-1228-3p, hsa-miR-1256, hsa-miR-125b-2-3p, hsa-miR-126-3p, hsa-miR-1260a, hsa-miR-1266-5p, hsa-miR-1283, hsa-miR-1284, hsa-miR-1323, hsa-miR-146a-3p, hsa-miR-149-3p, hsa-miR-150-3p, hsa-miR-154-3p, hsa-miR-181d-5p, hsa-miR-196a-3p, hsa-miR-199a-3p, hsa-miR-199b-3p, hsa-miR-19a-3p, hsa-miR-19b-1-5p, hsa-miR-2053, hsa-miR-2054, hsa-miR-2114-3p, hsa-miR-212-3p,
hsa-miR-216a-3p, hsa-miR-224-3p, hsa-miR-27b-3p, hsa-miR-300, hsa-miR-302a-3p, hsa-miR-3064-3p, hsa-miR-3127-5p, hsa-miR-3143, hsa-miR-3163, hsa-miR-3168, hsa-miR-337-3p, hsa-miR-33a-3p, hsa-miR-33b-3p, hsa-miR-340-3p, hsa-miR-34a-3p, hsa-miR-3681-3p, hsa-miR-370-3p, hsa-miR-381-3p, hsa-miR-409-3p, hsa-miR-4255, hsa-miR-4267, hsa-miR-4289, hsa-miR-4290, hsa-miR-4297, hsa-miR-4298,
hsa-miR-450b-3p, hsa-miR-466, hsa-miR-483-3p, hsa-miR-486-3p, hsa-miR-491-3p, hsa-miR-513b-5p, hsa-miR-513c-5p, hsa-miR-515-3p, hsa-miR-518a-3p, hsa-miR-519e-3p, hsa-miR-520g-3p, hsa-miR-520h, hsa-miR-527, hsa-miR-548b-3p, hsa-miR-548c-3p, hsa-miR-548m, hsa-miR-548n, hsa-miR-548o-3p, hsa-miR-548p, hsa-miR-548t-5p, hsa-miR-548x-3p, hsa-miR-551b-3p, hsa-miR-561-3p, hsa-miR-590-3p, hsa-miR-595,
hsa-miR-596, hsa-miR-600, hsa-miR-608, hsa-miR-618, hsa-miR-622, hsa-miR-650, hsa-miR-6504-3p, hsa-miR-653-5p, hsa-miR-656-3p, hsa-miR-7-2-3p, hsa-miR-760, hsa-miR-769-3p, hsa-miR-875-3p, hsa-miR-877-3p, hsa-miR-889-3p, hsa-miR-891a-5p, hsa-miR-92a-2-5p
